# POU4F1 (POU class 4 homeobox 1)

Organism: Homo sapiens
Source: TFLink, small- and large-scale evidence

Targets (2):
- HPSE (heparanase)
- HSP90AA1 (heat shock protein 90 alpha family class A member 1)
